Curated Gene Ontology annotations of one organism
Evidence codes: EXP inferred from experiment; IDA direct assay

molecular function inhibitor activity (molecular function, GO:0140678)
- P85800 (Variegin): enables, IDA PMID:19644995; enables, EXP PMID:22053189
- avahiru (Uncharacterized protein avahiru): enables, EXP PMID:28363953

serine-type endopeptidase inhibitor activity (molecular function, GO:0004867)
- P85800: enables, IDA (has input UniProtKB:P00734) PMID:22053189

Organism: Amblyomma variegatum
